# NS 1209

Organism: Homo sapiens
Source: Probes & Drugs

Targets (5):
- GRIA1 (glutamate ionotropic receptor AMPA type subunit 1): biochemical pActivity 7.37
- GRIA2 (glutamate ionotropic receptor AMPA type subunit 2): biochemical pActivity 7.37
- GRIA3 (glutamate ionotropic receptor AMPA type subunit 3): biochemical pActivity 7.37
- GRIA4 (glutamate ionotropic receptor AMPA type subunit 4): biochemical pActivity 7.37
- GRIK1 (glutamate ionotropic receptor kainate type subunit 1): biochemical pActivity 6.2
